Organism: Homo sapiens
Source: Harmonizome dataset GeneRIF Biological Term Annotations
Set type: biological term
Association: gene-biological term associations from literature-supported statements describing functions of genes
Measurement: association by literature curation

Genes (16):
- BMP1 (bone morphogenetic protein 1)
- DCN (decorin)
- EDN1 (endothelin 1)
- IGFBP1 (insulin like growth factor binding protein 1)
- IGFBP6 (insulin like growth factor binding protein 6)
- INS (insulin)
- KDR (kinase insert domain receptor)
- LCP1 (lymphocyte cytosolic protein 1)
- NPPA (natriuretic peptide A)
- NPPB (natriuretic peptide B)
- NTF3 (neurotrophin 3)
- PCSK5 (proprotein convertase subtilisin/kexin type 5)
- PCSK7 (proprotein convertase subtilisin/kexin type 7)
- PSMB2 (proteasome 20S subunit beta 2)
- VEGFC (vascular endothelial growth factor C)
- VEGFD (vascular endothelial growth factor D)

Gene list: propeptides
